Organism: Schizosaccharomyces pombe
Source: Gene Ontology annotations
Aspect: biological process
Evidence codes: IMP mutant phenotype

Genes annotated directly (4):
- ptc4 (mitochondrial serine/threonine protein phosphatase PP2C catalytic subunit Ptc4): involved in, IMP PMID:22139357
- sty1 (mitogen-activated protein kinase Sty1): involved in, IMP PMID:22139357
- php2 (CCAAT-binding factor complex subunit Php2): involved in, IMP PMID:9372932
- php5 (CCAAT-binding factor complex histone fold subunit Php5): involved in, IMP PMID:9372932

GO term: regulation of aerobic respiration
Any process that modulates the frequency, rate or extent of aerobic respiration.
Identifier: GO:1903715
Parent terms: is a regulation of cellular respiration
Regulates: regulates aerobic respiration
